# r6 part of gigantocellular reticular area

Organism: Mus musculus (genes given as human orthologs)
Source: Harmonizome dataset Allen Brain Atlas Adult Mouse Brain Tissue Gene Expression Profiles
Set type: tissue
Association: gene-tissue associations by differential expression of gene across tissues
Measurement: gene expression by in situ hybridization

High expression (894):
MTRFR, DBX2, NT5C, PNPO, ATP2B3, EMD, SNRPD2, METTL21C, TMPRSS7, PON3, UBQLN3, DNAJC5B, BAP1, ALOX5, ARTN, OTX1, ALDOC, PCDHGA2, ADAMTSL2, PYCR2, PPP1R14B, POLG, GREM2, MYBPHL, ERVFRD-1,
SPRYD4, BCL10, EMILIN3, VSTM4, PDGFRL, SERPINA11, DYNLT3, PADI1, SAMM50, CKAP2L, CFAP299, WWOX, SLC36A1, KISS1, M6PR, FBXO28, AVL9, PEX16, PLEKHM1, AURKA, C9orf85, SUDS3, ENKUR, MSTO1, CEP162,
TMEM17, ZDHHC12, SIK3, SORD, SHOX2, IP6K3, OTOS, ACBD3, AOC2, CRYGD, CUL4A, COA3, LRRC27, ANKRD28, AICDA, MANEA, PGRMC2, HMOX1, DSC2, HPS1, SLC71A1, PDE6D, SELENOI, PHLPP2, MAP1LC3B,
GPR37, ZCWPW1, OR10J5, HOXB13, EIF4A3, NAA50, ATL1, PSMA8, MLLT11, OR2B11, POLM, AURKB, PDCL3, TAS2R7, MBTPS2, CLIC5, MOCS2, NDUFA2, XCL1, PKMYT1, FAM228B, CSTB, TSSC4, QPRT, PCDHGA3,
BABAM1, PILRB, OR13A1, CHD6, DYNC1I1, ATOSB, THUMPD2, AMER1, BTD, SNX6, LRP2BP, GTSE1, USP54, MARCHF5, SHD, ZFP3, UGCG, TAF7L, OFD1, FGF19, TSHZ2, NME5, KIF13B, MINPP1, GFRAL,
CCR4, GMPS, GRSF1, SPOPL, APCS, ATP9B, PBDC1, SPATC1L, THTPA, NHLRC2, SGPP1, NECAP1, CYTH2, UBE2V2, SNX19, ALLC, SFRP4, KRT40, AGBL2, CTRC, EVA1B, ZFX, DNAAF11, TRAF3, SNRPD3,
SNRNP25, FAM227B, DCAF4, FEZ1, PSMD14, ZFP2, SMG6, PYY, CAPZA3, NCKIPSD, BBC3, SMTNL2, FRRS1, MYH7, FAN1, EMP2, DENND5A, SNX5, NOC2L, PCSK7, ERMP1, NUP54, PCGF3, G6PC3, TIMCC,
FBXL7, EPS15L1, CAPZB, SACK1C, NAA60, OR4Q3, REL, MCF2, ADIPOR2, POU2AF3, SGO1, MAP1LC3A, CNNM2, DNAL1, TMEM41B, B3GNT8, PIP4P2, PPA1, DMTF1, IDH3A, TAF11, FUT4, GUK1, IMMP2L, BIN3,
VAPB, TSHR, ARMCX5, SLURP1, WDR1, PSEN1, NINL, ACP7, SAMD15, ATP6V1E1, DIP2B, GUCY1A2, TMEM250, TRIP11, MCTS1, RAB29, VPS29, CAMSAP3, DNLZ, MEPE, MFSD12, EXOG, SCEL, EIF5, GALNTL5,
ZC3H6, APEH, SAMSN1, MKKS, DPH7, TIMM10, FIG4, MED8, SPCS1, TMEM147, LOC101928991, HEXIM1, EPB41L3, TMEM45A, ACOT8, NCOA4, IGF1, ABCC2, DDX1, SRPRB, ADAMTS10, ALG1, TNNI3, GFI1B, DENND3,
INHBE, MICU2, CCDC127, POLR2M, EPRS1, VEPH1, CLASP1, KCNA3, SLC25A17, NEDD1, MRPL4, PRR9, YIF1A, AKT1, HLX, NUDT15, USP33, OVCA2, YARS1, IHO1, SYMPK, NUP62, ATP6V1B2, BEND3, RASEF,
ZSCAN29, KAT8, RAD51, EDIL3, RRAGB, IMPA1, RAF1, IGDCC3, ACTC1, GALNT1, ARV1, NAPSA, SNAP25, RBM27, REEP5, KLHDC8A, TSTD2, CSTF2, PSMB2, HSPA4L, PITRM1, SOX13, RASA2, DTD1, GAS1,
ZNF438, CACNG1, FBXO3, SIGLEC8, FGGY, DTNBP1, SLC36A4, TMCO1, TRAPPC3, ANGPTL1, TMEM50B, MSH5, REX1BD, ELF4, RNF166, RFX6, LRRC49, ATP6V0A1, GALR2, CHST6, CLEC4D, FAM135A, MPPE1, AGPAT3, CS,
EIF1B, NKIRAS1, PHB2, ISCU, DNASE1, SCARB1, HPS3, NOTCH4, PLBD2, ATP5MC3, NSUN5, DYDC2, GARS1, NDUFAF2, ATP5PD, CHURC1, CIMAP1D, NAPB, ADAM23, PHF20, C10orf88, ELAVL2, GJA8, TMEM255B, UTP3,
NFAM1, SH3GLB2, INA, NEGR1, SLC39A9, FBXW8, DDX28, PPM1A, SCNN1G, EMC9, ELP3, MRPL13, CDC16, PIGT, SPRYD7, ATP6V1A, PRDM14, AARS1, DEPDC7, PLK1, SLC22A23, DCDC2, USP42, DHX57, CCDC25,
TM7SF2, MIX23, FAM124B, MRPS11, PCMTD1, NSUN6, ZC3H12C, CDHR3, BICD2, BACH2, CBLC, FASTK, SMPDL3A, SERAC1, PLCL1, APOBR, FABP5, CCNH, BCKDK, TMEM135, CAMK2G, CKLF, RAB20, CD48, ZNF217,
KLF8, FADS3, ALX1, GBP5, ACADS, WDR18, ANKRD55, COLGALT1, AGR3, NOP10, TEX36, TBC1D2B, LEPROT, MINDY1, SLC4A8, RHAG, APOB, KCNJ16, SEPTIN4, UFC1, COQ7, ABCC8, NODAL, CCNDBP1, CUL5,
ERAL1, PEX14, GTPBP8, TFPI, SMAP2, RELA, MICB, CDKN2B, AP3S2, C2CD2, SLC38A12, PPCS, TMCC2, STARD10, OLIG3, AWAT1, STK3, SELENOT, ANKRD35, JKAMP, MCOLN1, TBX21, TSC22D3, PPIP5K2, ATG12,
DNASE1L1, PAM16, CCDC61, TSPAN32, PIF1, WNT2B, CTRL, LAX1, MPP4, DAPK3, FREY1, ALPK2, SLC5A1, MAP3K20, CALHM4, ATP8B1, CYSLTR1, GOLGB1, ATMIN, MMAA, PARPBP, CHSY1, PPP2R2B, GAS2L1, FRS3,
ISOC1, EIF2B3, PPOX, VDAC3, LRRIQ4, LPIN1, PTGER1, THOC5, PRSS37, ELAPOR2, E2F6, PALB2, LAD1, LRRC8C, KPNA1, GTF2B, CD83, ELOVL6, ZNF397, WT1, HAPLN2, HIF1AN, BACE1, PNPLA7, CCDC177,
ELAC2, PNPT1, KCTD9, HCRTR2, ZNF641, NUP210, CHLSN, BMP8A, CNMD, TAS2R4, FBXO33, GPCPD1, BIVM, RBM44, IFT70A, GRPEL2, IFIT2, CAPZA1, SPMAP1, LSM14B, TRIM55, MTRR, NDUFB7, TRAPPC5, OASL,
NT5C1A, RIC3, PCDHGA11, DAP, ATP8A2, CIMAP1A, TRMT112, UTP15, MMP15, IL1R2, FOXI1, MMEL1, KLC4, LAT2, ELOVL1, SEZ6L2, STBD1, ARHGDIG, C8orf58, TRIM8, TRAP1, DRG2, BCL2L1, PI4K2A, FAM227A,
SLC25A12, COG5, GPR45, ENTPD3, HOXD8, ARL8A, PTCD3, LYRM4, BAZ2B, ANTKMT, SGSM3, LSAMP, TAF13, HCN2, CARD9, PLP1, TIMM22, PGGHG, ERAP1, TMEM216, SPMAP2L, BEX3, PARP12, KLF2, C1QTNF9B,
PSMA6, COPS3, EIF2AK1, DMBX1, SCYL1, SEPTIN3, DDX49, RIMKLA, NDUFB10, PHB1, GIMAP4, NDUFA5, SLC38A10, FCF1, HK1, PLET1, ADH5, MPP1, OPTN, TVP23A, ZNF639, AP3B1, AKR1B1, CISD1, GNGT1,
SYDE2, SNAPIN, SERINC5, SMIM12, RAD50, GABRA6, PPIL1, ZBTB21, TMEM165, TSSK3, RGS2, SFN, TNNT2, GRHPR, PRKAR1A, FARSB, SLC15A3, NHS, C1orf115, G2E3, CEP170B, PDZD7, SLC25A5, SLC25A31, PLA2G6,
TTC39A, NCDN, TAAR6, IK, ZZEF1, RNF128, PLLP, ITGAD, ATP5IF1, MRPL39, HSPD1, RAG2, OR52D1, PSMB3, MYB, RBBP5, ETNK2, KIF23, PTPN18, GLRX3, STC1, RNF168, APBA3, ANKH, EMILIN2,
AASDHPPT, EIF4G2, SLC38A4, CDKN2AIP, USP49, LRP2, KAT5, ZCCHC17, TMX2, TFRC, SALL3, ANKRD34B, TPT1, PLAAT5, CXCR1, BLMH, MIP, SLC1A1, RARS1, OTOR, EXOC5, GJB1, STARD3NL, HECW1, DENND6A,
GCAT, SNX27, LONP2, CREB3, RUVBL1, PANK4, ESD, DSE, NXPH2, SLC22A13, KLHL15, SH2B2, KLHL34, GNAZ, ARL8B, PYGB, MICOS10, HS6ST2, POP5, NDUFA7, TAAR5, ABRAXAS2, TARM1, DGKE, GNG11,
LRSAM1, YOD1, YWHAH, ACADM, WWP2, EIF3F, PSENEN, CLTA, CALR3, TIGD4, TCEA3, TRIM36, ZFHX4, UMODL1, SLCO6A1, RRAGC, MT-ND3, KLC2, VPREB3, GRHL2, CYP2S1, MAGED2, CMAS, DMC1, ZSWIM7,
MTRES1, NUDT22, TADA2B, CCDC34, FTSJ3, IFNGR1, EDEM3, ESYT1, ACAD8, CPTP, PIGX, EIF5A2, OTOL1, MYDGF, ZMYND8, LLPH, RASA1, ANKRD52, ATP1B4, EIF3J, NDUFAF1, UQCRHL, MDP1, NDST2, TSHB,
LCN9, MED21, SLC35D2, CLYBL, CCDC54, H1-8, LETM1, FAM170A, EIF3D, EIF4E2, ZNF398, UCN3, MRPL43, ALDH16A1, SLC35B4, SLC25A33, CNTNAP1, PRKRA, ONECUT2, KIRREL2, SRP54, PIGZ, PCDH17, ENDOD1, WBP1,
VPS26B, HLCS, FAM174C, LRRC47, NSUN4, TMEM248, SMU1, IDE, SLBP, HDDC2, MTREX, KIZ, RUNX1, ATP5MF, SLC35F2, BCAP31, RPUSD4, DNAAF5, GALNT15, SYT4, ZFP91, NRF1, CLK2, NIPA1, LYNX1,
SCAND1, NAA30, TRIP4, NOL10, DMWD, CXCL3, PTCD2, FBXO27, NDRG3, DTL, NACC1, LAMTOR3, FZD8, ZBTB41, IGF2R, DTNA, SLC27A4, ACACA, HEBP2, MAN1B1, COPA, TRAF5, NUP133, NUCB1, LEMD3,
RAB30, SFRP2, XPNPEP2, BMPR2, RUFY4, TRAPPC3L, IPO4, RNF13, COMTD1, TRIM42, SLC35B1, HSD17B13, SGO2, ACTB, CNBD2, LCTL, RIDA, GYG1, UBXN11, TMEM97, IL40, PSMD12, CCDC32, CXCL16, APMAP,
LYPD4, SLC51B, CNDP1, COA4, MOB2, ADSS1, ITGA11, ADAMTS6, MRPL9, GAB1, TMEM52, SCTR, ATG5, CCDC124, PIGP, MUS81, PSME3IP1, MPZL2, SLC34A1, ALG2, SLC16A4, CCDC184, LMNA, DMBT1, SPMAP2,
GGA2, MAPRE1, PLIN4, EIF4EBP3, AAMDC, PLAC8, GPRC5B, EEF1AKMT1, CEBPG, MROH7, LAMP5, PSMD5, PDSS2, EDEM1, LRRC24, DYTN, ETFDH, LY6G6D, TUBA3E

Low expression (689):
PIK3R6, ZNF777, IGFBP5, TROAP, ANPEP, EYA1, CELF3, RAPGEFL1, MOXD1, SPAG8, SACK1A, THBS2, ARL13B, THBS1, INTS13, SPATA46, TMEM263, LRRC66, SSC5D, PCED1B, STK32B, TES, XRCC1, MRC1, DAB2,
PFKFB4, PDXP, FCMR, ARHGEF26, MMD, SORCS2, PLXNB2, RAI2, HIPK1, CITED2, ERLIN2, NCKAP1L, SLC7A11, STXBP2, NNAT, ICAM4, ITM2C, EGR1, FMOD, CENPH, GPR137C, ITPKA, ZCCHC24, ST8SIA2, ARHGDIB,
CCDC57, CTXN1, LDHC, IGSF6, CDKL3, MPIG6B, NAT14, GLOD4, SDC3, HEBP1, NARF, LGALS3, DMRT1, DNAJB5, GPSM1, MPP3, SUGP2, TARDBP, PAX6, PCSK5, KCTD13, MEF2D, GPR39, PCDHGA9, OR9A2,
PLAT, CREB3L4, CIB4, SFPQ, CSN3, CENPC, RC3H1, S100A8, FBXO43, NEUROD2, CASZ1, TP53I11, MORN4, BAZ1B, UNC13B, SERINC2, PDLIM4, LRRC72, KCNIP3, TRMT10C, FNDC3B, ATP4B, MTG2, MB21D2, SAXO2,
PPP1R3C, DDX18, KIF11, LAMC3, SIGLEC10, FRMPD2, KY, DNAJC19, DRP2, COL7A1, IQGAP2, CCDC17, SEPTIN12, OCEL1, CELF2, CCDC68, CFAP90, SOX30, PDK1, MLIP, ZIC1, INTS14, ALPK1, DKC1, POFUT3,
PCDH8, PRM3, THEM5, PDLIM5, KLHL40, ZDHHC6, DYNLT1, ANKRD45, TSLIG2, TPD52, TNFRSF1A, PHC3, C7, CSPG4, CDX1, USP2, MIMS2, MBOAT2, WIPI1, C1QA, MAP3K5, FEZF2, OBP2B, GPC3, PPP1R17,
OR1L8, HRH3, MIB2, CDIN1, TASOR, DOCK2, VSIG4, PRDM16, IL23A, CAMK2A, RPL37, RTBDN, PLA2G2F, MINAR2, GFRA2, TMEM213, SYNPR, ARFGAP1, RSL24D1, POMGNT1, MPP2, MMRN1, DCLRE1A, PGPEP1, NPL,
PLXNA2, CBX4, TMEM196, TCF4, MAP3K14, ZC3H12D, KIF24, HTRA3, RAP2B, PCK2, CYRIA, USP30, FBXL20, SSU72, ATXN1, EPC2, NR1I2, DIMT1, B2M, C9orf78, TSNAXIP1, ZFAND3, ITPRIPL1, MERTK, TRIM60,
ACE2, LUC7L3, ZGPAT, PELP1, C1RL, TTYH1, IQGAP3, GRK3, LSM11, MPV17L2, GAS7, SSH1, TMIE, VEGFC, CPED1, PHF3, GCM2, OSBPL10, SULT1B1, MAGI2, MICAL2, ENG, KLHL6, ARNT, EMILIN1,
SYT1, SIX2, SYNGAP1, GAPDHS, SLC6A17, FIRRM, DLGAP4, MTMR12, PIGA, FAM133B, CCDC60, SLC25A41, LTBP4, TRIM17, EDNRB, TBC1D22B, PROS1, RAPGEF1, ZER1, EDARADD, DCHS1, RORB, TNFRSF13C, RPS2, ANKRD39,
CENPE, POLR2D, ARHGAP29, FBXO22, IGSF21, USP27X, ZNF335, ITM2A, U2AF2, FGFBP1, AGAP2, MAZ, SRSF9, GRIK3, PIWIL1, AFAP1, DISP3, SUN1, SPINT2, PTPN2, IFRD1, SYS1, USP51, RBM20, RIMS3,
LRRC58, PSIP1, CDC42BPA, DYRK2, RADX, SERPINB9, CCDC82, PCDH20, MAN2C1, RFX4, TXN2, SLC12A9, COX7A1, SPAG16, ACOT2, FAM107B, PDYN, JPH4, LRRC2, SEC22A, TBCCD1, FHIP1B, ITGAL, POP4, WNT10A,
RSPH4A, EXOC3L2, CDHR5, MRPL38, NEU3, FADS2, LUC7L2, TBX19, TMEM86A, CYB561, IL2RA, LOC646862, STX11, LPAR2, SLC52A2, VWA2, AGER, HENMT1, PRKCG, CCNB3, PRKCQ, RGS9, SAXO4, LOC390937, SEZ6L,
MCMDC2, MAN2A2, CHN2, RSPH14, ERBIN, KCNN3, CCDC181, EXD2, SLC16A11, ZCCHC7, SLC44A5, PTPRB, ZMAT1, RAC3, PPP1R21, ARHGAP45, SLC38A11, RFX1, FOSB, LACTB2, DLG4, CHTF8, MAPK7, MYNN, SMOC1,
IL17RA, TPD52L3, HEXB, DLGAP5, ZNF646, FAM89A, KCNJ9, NUP35, SMARCAD1, RAD51D, PUM2, FZD7, KLF5, MLPH, NGEF, UBTD1, ISM1, LRP1, METTL2A, CIC, EIF1AX, SRRM4, HEG1, LRRC56, LIN7A,
CD2, RFC1, NHERF1, TOR3A, SLC39A4, CHRNG, ARAF, RASL11B, CEBPD, ZP1, CTDNEP1, TIPE2, JMJD6, GRM8, HHEX, KLHL28, SCAI, CABP5, COL1A1, TM4SF1, LTV1, BKGD, B9D1, AGPAT1, EEPD1,
RBFOX1, VIPAS39, SHISA5, EPHA2, RGL2, STXBP5, RIMS4, QRFPR, LDHA, CHRND, FAM32A, FAM131A, SHISA7, RAP1B, GTSF1, FRAT2, SLC3A1, TMEM229A, SELENBP1, ZNF518B, TERB2, CLPSL2, RASSF10, DNAAF3, FAABTP,
ATP2B1, DAPP1, PAQR3, MS4A1, LAMC2, TRAM1, CIMIP6, AKR1C4, HMGN1, FBXL14, CENPT, CD37, FOXS1, ZC3H12A, POLR1D, TPGS1, SLC26A11, BLTP1, NDST1, TRANK1, COL4A1, CNNM4, TMEM221, TBPL2, DDX6,
ARK2C, PHC1, KBTBD11, KHNYN, LILRA5, CORO1A, IER5L, SP7, MAP3K2, LIPK, IL18, DDX54, SNX18, HDGFL3, PCDHGA12, TMEM179B, KHDRBS2, CBLN1, GFY, XKR4, RBM12, CPT1B, C16orf96, MTCL1, CRYZ,
SLC30A2, RRAGD, BCL11A, NEIL3, TTC13, LINGO3, BICDL2, HNRNPDL, WASF2, LARP7, FAM180A, SERTAD4, AGBL5, SETD3, CNPPD1, TMEM88, TAS2R14, PROM2, ANKRD26, AMMECR1L, ZC3H3, PCDHGA10, RASGEF1A, FBXL3, RNF25,
RBM22, CLN6, RFC5, CTPS2, DCLK1, HLTF, DDR2, SUZ12, TIMP3, SEMA3G, SIX3, WIPI2, PPP1R9B, C16orf46, PCDHGB4, WFDC9, EIF2AK4, CYP2C8, MAPKAPK5, MED30, SEC61A1, WFDC2, MPP7, LTBR, RBM45,
TDRD6, IWS1, CD68, C5orf47, OR2V2, PCSK1, SYT14, JPH2, SLC43A3, GNB4, B3GNT4, YBX3, SLC16A2, ZNF287, VASN, ST3GAL2, MTA2, TRPC6, PRKCD, NOL4L, SIKE1, TBPL1, KCTD11, HS2ST1, DGKK,
LIPM, ELAPOR1, CD200R1L, ORAI3, KCTD2, NPFFR2, BTBD9, SMARCA1, TGIF2, UNK, CCK, C2orf80, LRRC32, SMAD6, IMP4, TRPM8, CENPB, SASH1, APOLD1, TMEM116, DTX4, EPB41L2, ABCA9, H2AZ2, FAM81A,
CCDC33, VAMP7, PIGS, EEF2KMT, AJAP1, TNIK, NYX, DOCK6, TMEM121B, LRRD1, GLRA3, SH3D19, DNAI4, RNFT1, CADM1, CLIC3, GAL3ST3, HPSE, PPP6R1, CACNA1E, MRTFB, SHISA9, TMOD4, STK11, TRPS1,
ID2, TGM1, EP300, SEC14L1, REV1, NKAPL, TBC1D20, SOBP, CAPN10, MICOS13, KLF14, RAC1, NCAN, DNAH5, CTU1, SCN3A, GPR26, GFI1, TWSG1, FTSJ1, SEC14L2, KCTD12, DAZ2, SIMC1, CD47,
ALPL, DNAH1, SMARCE1, TNFRSF18, SLC25A30, SNAI2, IRF2BPL, TTC8, FCN1, PSMC3IP, LYAR, LOC728763, UBE3D, UNC79, CNKSR1, SHISA4, SAMD14, KIAA0232, MARCHF1, DCTPP1, PRKG1, FABP6, AEBP1, PRKD1, NCR1,
PLCG1, NINJ2, ELMO2, MNT, GDF6, LUZP2, RPL14, TRMO, ATXN7L2, RHOBTB3, ARFRP1, CA11, RIMS2, LYRM2, IVNS1ABP, PCDHGB2, COMMD7, CALB1, ZNF25, LPL, TRRAP, TTLL8, CNOT7, LHFPL4, NANOS1,
MON1B, PRSS16, FAIM, USHBP1, NOP16, ABR, KALRN, MAF1, SLC46A1, C3orf70, RBM46, CXXC1, RAD54L2, DNASE2B
